posterior kidney
Danio rerio, ZFIN single-gene phenotypes, by affected structure or process

Identifier: ZFA:0001293
Synonyms: posterior kidneys
Parent terms: is a anatomical entity; is a compound organ; part of kidney
Aspect: zebrafish anatomy

Genes whose perturbation gives this phenotype (1):
- wwtr1 (WW domain containing transcription regulator 1): (cystic) WT + MO1-wwtr1 ZDB-PUB-070726-20
